Organism: Bos taurus
Source: Gene Ontology annotations
Aspect: molecular function
Evidence codes: IBA biological aspect of ancestor; IEA electronic annotation; ISS sequence or structural similarity

Genes annotated directly (2):
- IDH2: enables, IEA; ISS; IBA
- IDH1: enables, IEA; IBA; ISS

GO term: isocitrate dehydrogenase (NADP+) activity
Catalysis of the reaction: isocitrate + NADP+ = 2-oxoglutarate + CO2 + NADPH.
Identifier: GO:0004450
Synonyms: isocitrate (NADP) dehydrogenase activity; isocitrate (nicotinamide adenine dinucleotide phosphate) dehydrogenase activity; isocitrate dehydrogenase (NADP) activity; isocitrate dehydrogenase (NADP-dependent) activity; isocitrate:NADP+ oxidoreductase (decarboxylating); NADP isocitric dehydrogenase activity
Parent terms: is a isocitrate dehydrogenase [NAD(P)+] activity
